microRNA set: POMT2
Species: Homo sapiens
Database: miEAA, NPInter mature

microRNAs (10):
hsa-miR-143-3p, hsa-miR-146b-5p, hsa-miR-149-3p, hsa-miR-224-5p, hsa-miR-3064-3p, hsa-miR-4770, hsa-miR-543, hsa-miR-6088, hsa-miR-6504-3p, hsa-miR-665
